# EGF receptor (ErbB1) signaling pathway

Organism: Homo sapiens
Source: Harmonizome dataset PID Pathways
Set type: pathway
Association: protein-pathway associations from curated pathways
Measurement: association by literature curation

Genes (32):
EGF EGFR GAB1 GNAI1 GNAI3 GRB2 GSN HRAS MAPK1 MAPK3 NCK1 NCK2 NRAS PAK1 PIK3CA PIK3CB PIK3CD PIK3R1 PIK3R2 PIK3R3 PIP5K1C PLCG1 PTPN1 PTPN11 PTPN6
RASA1 SOS1 SRC STAT1 STAT3 TLN1 WASL
